Vaccinia virus Ankara 3 beta-hydroxysteroid dehydrogenase
Homo sapiens, Enrichr library Virus-Host PPI P-HIPSTer 2020

Set type: human proteins that interact, or are predicted to interact, with a virus or viral protein
Resource: http://phipster.org/

Genes (79):
HSD17B10, HSD17B13, TDH, TGDS, AP2A1, STAT1, EP300, HSD17B6, SCCPDH, RDH11, HSD11B2, RDH12, HSD11B1L, FTSJ1, GMDS, HDAC1, ARHGEF4, DHRS4, DHRS13, AK7, STAT3, HSDL1, NMRAL1, DHRS4L2, RDH16,
GALE, BDH1, HSD17B7, BDH2, NDUFA9, SDR42E2, DECR2, DHRS1, WWOX, DHRS3, HSD17B3, HPGD, DHRSX, GRB2, FAR2, SDR42E1, ATM, RDH10, NSDHL, DECR1, HSD17B12, FAR1, SDR9C7, RDH13, VCP,
DHRS9, HSD3B2, SIRT1, UXS1, RDH5, PAICS, DHRS11, BRCA1, DHRS4L1, PFAS, DHRS7C, AHCY, RDH8, HSD17B8, FASN, SDR16C5, SRC, GFUS, DHRS7B, HSDL2, MAT2B, HSD3B7, PECR, KDSR, CTNNB1,
CBR4, DHRS7, HSD17B2, HSD3B1
